Phenotype: Synostosis of carpals/tarsals
Species: Homo sapiens
Database: Human Phenotype Ontology gene annotations
Description: The carpus consists of the scaphoid, lunate, triquetal, pisiform, captitate, hamate, trapezoid, and trapezium bones. The tarsus consists of the talus, calcaneus, cuboid, cuneiform, and navicular bones. This term applies if there is any fusion among the bones of the carpus or tarsus.
Identifier: HP:0100266
Synonyms: Carpal and tarsal fusions; Coalescence of carpal and tarsal bones; Fusion of carpal and tarsal bones; Wrist bone/ankle bone fusions
Parent terms: is a Synostosis of joints
Child terms with annotated genes: Tarsal synostosis (27); Carpal synostosis (38)

Genes with this phenotype in their diseases (1):
- CHSY1 (chondroitin sulfate synthase 1): Temtamy preaxial brachydactyly syndrome (ORPHA:363417, frequent)

Further genes annotated to more specific terms (49):
DHRS3, ESCO2, COL27A1, NALCN, B3GALT6, APC, TNNI2, BMPR1B, EVC, GDF5, GLI1, MACROH2A1, PITX1, ATP7A, OFD1, GLI3, PAX3, GDF6, RBM8A, SMOC1, FLNB, SHH, PRKACB, POR, FLNA,
EVC2, FGFR3, RNU12, SALL4, ROR2, NOG, TNNT3, DYNC2LI1, HOXD13, BHLHA9, FGFR1, RECQL4, TPM2, LRP4, MYH3, NXN, TBX4, PRKACA, BPNT2, HOXA13, MAP3K7, MKKS, LMBR1, FGFR2
